Gene list: BL7507 (SOS1)
Species: Homo sapiens
Database: Harmonizome dataset NURSA Protein Complexes
Set type: protein complex
Association: protein-protein complex associations by identification of protein in complex recovered using IP-MS
Measurement: protein complex by immuno-precipitation followed by mass spectrometry

Genes (211):
ACTG2, AHNAK, AHSA1, AKNAD1, ANLN, ANXA2, ARFGAP2, ARHGEF2, ATR, ATXN10, BRD1, C4B, CALU, CAND1, CBFA2T2, CCT2, CCT3, CCT4, CCT5, CCT6A, CCT7, CCT8, CDC42BPA, CEP170, CHD8,
CKAP5, CLASP1, CLASP2, CLTC, CMAS, CNOT1, CNOT10, CNOT11, CNOT12, CNOT2, CNOT7, COPB1, CRBN, CSE1L, CTNND1, CUL4B, DDB1, DDX39A, DDX3Y, DDX5, DIAPH1, DIAPH3, DNM1L, DNM2, DNM3,
DOCK7, DSG1, DSP, EEF1A1, EEF1A2, EIF4A1, EIF4A3, EIF4G1, EPM2A, EPRS1, FASN, FBXO11, FHL3, FKBP15, FRMPD3, FUT8, GAPDH, GAPVD1, GATAD2B, GCN1, GPN1, GTF2I, GTF2IRD2B, GTF3C5, HCFC1,
HDLBP, HECTD3, HELLS, HLTF, HNRNPK, HNRNPM, HSD17B4, HSP90AA1, HSP90AB1, HSPA1B, HSPA1L, HSPA2, HSPA5, HSPA6, HSPA8, HSPB1, HSPD1, IGFBP3, IPO5, IPO9, IQGAP1, ITPRID2, KDM5C, KIF11, KIF23,
KIF2C, KIFC1, KIT, KPNB1, LDHA, LMNA, LRRC40, MAD1L1, MAGED2, MAP2K1, MAP2K2, MAP2K7, MATR3, MRE11, MSH2, MTCL1, MYH9, NACA, NACC1, NCKAP5L, NDRG1, NEDD1, NELFA, NELFB, NIBAN2,
NUCLEOLIN, NUDC, NUMA1, NUP155, NUP93, OGA, P4HA1, PABPC3, PABPC4, PAK4, PATL1, PCBP1, PCBP2, PCBP3, PHGDH, PLA2G4A, PLOD3, PLXNB1, POLR3B, PSME3, PUF60, PUM3, RACGAP1, RAF1, RANGAP1,
RAVER1, RBBP5, RBBP7, RBMXL1, RFC2, RFC4, RFC5, RFX5, RIF1, RPA2, RPLP0, RRN3, RUVBL1, RUVBL2, S100P, SCYL2, SEC16A, SEPTIN2, SEPTIN9, SETD1A, SFPQ, SMARCA4, SMC1A, SMC2, SOS1,
SOS2, STIP1, TANC1, TARDBP, TBC1D5, TCP1, TRIM25, TRIM28, TRIP13, TRUB1, TTK, TUBA1C, TUBA3E, TUBAL3, TUBB, TUBB2A, TUBB4B, TUBB6, TUBG1, TUBG2, TUBGCP2, TUBGCP3, TUBGCP4, UBA1, UBA52,
UBE2K, UNC45A, VIM, WRNIP1, XPO1, XRCC6, YBX1, YWHAB, YWHAE, YWHAG, YWHAZ
